# positive regulation of vacuole organization

Organism: Bos taurus
Source: Gene Ontology annotations
Aspect: biological process
Evidence codes: IEA electronic annotation

Any process that activates or increases the frequency, rate or extent of a process involved in the formation, arrangement of constituent parts, or disassembly of a vacuole.

Genes annotated directly (1):
- ELAPOR1 (endosome-lysosome associated apoptosis and autophagy regulator 1): involved in, IEA

Further genes annotated to more specific terms (17):
- SNX7 (sorting nexin 7)
- LRSAM1 (leucine rich repeat and sterile alpha motif containing 1)
- GRN (granulin precursor)
- ATG2A (autophagy related 2A)
- TRIM32 (tripartite motif containing 32)
- STING1 (stimulator of interferon response cGAMP interactor 1)
- RAB3GAP2 (RAB3 GTPase activating non-catalytic protein subunit 2)
- PIP4K2C (phosphatidylinositol-5-phosphate 4-kinase type 2 gamma)
- SNX4 (sorting nexin 4)
- MCOLN1 (mucolipin TRP cation channel 1)
- RAB3GAP1 (RAB3 GTPase activating protein catalytic subunit 1)
- PPP3CB (protein phosphatase 3 catalytic subunit beta)
- PIP4K2B (phosphatidylinositol-5-phosphate 4-kinase type 2 beta)
- GABARAP (GABA type A receptor-associated protein)
- WDR45 (WD repeat domain 45)
- CHEK2 (checkpoint kinase 2)
- PIP4K2A (phosphatidylinositol-5-phosphate 4-kinase type 2 alpha)

Identifier: GO:0044090
Synonyms: positive regulation of vacuole organisation
Parent terms: is a positive regulation of organelle organization; is a regulation of vacuole organization
Regulates: positively regulates vacuole organization
Child terms with annotated genes: positive regulation of lysosome organization (5); positive regulation of autophagosome assembly (13)
